Compound: DIBENZ[A,H]ANTHRACENE
Species: Homo sapiens
Database: DGIdb

Targets (5):
- AHR (aryl hydrocarbon receptor): DTC
- HIF1A (hypoxia inducible factor 1 subunit alpha): DTC
- NFE2L2 (NFE2 like bZIP transcription factor 2): DTC
- THRB (thyroid hormone receptor beta): DTC
- TP53 (tumor protein p53): DTC
